GO term: D3 dopamine receptor binding
Species: Gallus gallus
Database: Gene Ontology annotations
Description: Binding to a D3 dopamine receptor.
Identifier: GO:0031750
Parent terms: is a dopamine receptor binding
Aspect: molecular function
Evidence codes: IBA biological aspect of ancestor; IEA electronic annotation; ISS sequence or structural similarity

Genes annotated directly (2):
- CLIC6 (chloride intracellular channel 6): enables, IBA
- PALM (paralemmin): enables, IEA; ISS PMID:9813098
